roscovitine
Homo sapiens, Harmonizome dataset GeneRIF Biological Term Annotations

Set type: biological term
Association: gene-biological term associations from literature-supported statements describing functions of genes
Measurement: association by literature curation

Genes (7):
CDK1 CDK5 NR1I2 UGT1A1 CDK2 TP53AIP1 CDK7
